Organism: Homo sapiens
Source: Enrichr library Rummagene kinases
Set type: gene sets mined from supplementary tables of open-access papers
Resource: https://rummagene.com/

Genes (31):
AR, B4GALT6, CD302, COL7A1, CRISPLD2, CRYAB, DAB1, EEF1A2, ELMO1, EZR, F3, FRAS1, GNG11, GPRC5C, HTRA4, IGF1, LARP6, LEP, MAF, NTN4, OLFM2, PDE3A, RAMP1, SFRP2, SFRP4,
SLC7A2, SMPDL3A, SPATA13, TBC1D1, TLR3, ZNF704

Set: PMC6308911-mmc1.xlsx-ENCODE IR IGH NGH-Unnamed 37 INSR
Study: PMC6308911
